GO term: chromosomal 5-methylcytosine DNA demethylation pathway
Species: Bos taurus
Database: Gene Ontology annotations
Description: A process that chemically modifies 5-methylcytosine (5meC) to make it a substrate for the base excision repair pathway, which then restores the unmodified cytosine.
Identifier: GO:0141166
Parent terms: is a DNA metabolic process
Aspect: biological process
Evidence codes: IEA electronic annotation

Genes annotated directly (3):
- TET1 (tet methylcytosine dioxygenase 1): involved in, IEA
- TET2 (tet methylcytosine dioxygenase 2): involved in, IEA
- TET3 (tet methylcytosine dioxygenase 3): involved in, IEA
